# PMC7958140-13073 2021 859 MOESM15 ESM.xlsx-Two fold-Up 2 Fold At 72 Hours Exocytosis

Organism: Homo sapiens
Source: Enrichr library Rummagene signatures
Set type: gene sets mined from supplementary tables of open-access papers
Resource: https://rummagene.com/

Labelled up (176):
A1CF ABCC3 ACSF2 ACTB ACTG1 ACTN1 ACY1 AKR1B10 AKR1B15 ALDH4A1 ALDH6A1 ANK3 ANKS4B ANPEP ANXA13 ANXA4 APOH ARRB1 ASAH1 ASL ATP5F1B BCAM BDH2 BST1 CARHSP1
CAST CCDC117 CD99 CDA CDH1 CDH17 CDKN1B CEACAM1 CEACAM5 CEACAM6 CEACAM7 CP CPD CRB3 CRELD1 CRELD2 CTBS CTSA CTSB CTSD CTSF CTSH CTSS CTSZ CYB5B
CYBRD1 CYP4F3 DHRS1 DKK1 DNAJC12 DNASE2 DPP7 EML2 ERBB2 FBLN1 FCGBP FCGRT FDXR FGG FLOT2 FN1 FN3K FOXA1 FUCA1 GAA GALC GGACT GGT1 GGT2P GGT3P
GGTLC1 GGTLC2 GGTLC3 GLB1 GLRX GLUL GMDS GNS GPCPD1 GRN GTF3C5 HEXA HID1 HMGCL HYOU1 IGFBP1 IQGAP2 ISOC2 ITGA1 ITIH1 KLC4 KRT13 LDHD LGALS3BP LGMN
LIN7A LRP1 MACROD1 MAOA MB MCUB MPI MRC2 MTARC2 MUC13 MUC5B NCALD NDRG2 NHLRC3 NPC2 NT5E OPLAH P2RX4 PAPPA PCYOX1L PDZK1 PDZK1P1 PICALM PLA2G4A PLBD2
PLCD1 PLIN2 PLXNB1 PRODH2 PRXL2B PSG1 PSG3 PSG4 PSG6 PSG7 PSG8 PSG9 PTPRF QPRT RAB37 RDH10 REEP6 RNASET2 RTN2 SCPEP1 SDHAF4 SDK2 SELENBP1 SEPTIN9 SERPINI1
SH3BGRL SHFL SHROOM3 SIAE SLC16A4 SLC23A1 SLC67A1 SMOC1 SORT1 STOM SULT1A1 SULT1A2 SULT1A3 SULT1A4 THSD4 TM4SF20 TNS1 TPP1 TRIAP1 TSPAN31 TUB UBB VCAN VHL VIL1
VTN

Study: PMC7958140
